mitochondrial DNA depletion syndrome 4B
Mus musculus, Alliance of Genome Resources disease annotations

A mitochondrial DNA depletion syndrome that is characterized by chronic gastrointestinal dysmotility and pseudoobstruction, cachexia, progressive external ophthalmoplegia, axonal sensory ataxic neuropathy, and muscle weakness, and has material basis in autosomal recessive inheritance of compound heterozygous mutation in the mitochondrial DNA polymerase gamma gene (POLG) on chromosome 15q26.

Identifier: DOID:0080123
Synonyms: mitochondrial DNA depletion syndrome 4B (MNGIE type); mitochondrial neurogastrointestinal encephalopathy syndrome, POLG-related; MNGIE, POLG-related; MTDPS4B
Parent terms: is a autosomal recessive disease; is a Mitochondrial DNA Depletion Syndrome, MNGIE Type
Evidence codes: IEA electronic annotation

Associated genes (1):
- Polg (polymerase (DNA directed), gamma): implicated via orthology, IEA based on POLG (Hsa)
